Organism: Homo sapiens
Source: ChEA3 tissue library, lymphatic
Content: genes co-expressed with the factor in samples of this tissue

Co-expressed genes (300):
CHST5, ISCA2, ACBD7, TMEM213, CNNM2, ZNF716, SPINK9, RPLP0P2, FRRS1L, TMEM68, GAPVD1, LRRC69, CTC-479C5.12, TBCCD1, AGBL5, CRIPT, AC016712.1, DOCK8-AS1, RP11-809N15.3, ZKSCAN3, PMS2P7, MIEF2, C2orf68, SCLT1, GUSBP5,
OR7D2, POC1B-GALNT4, ORC6, ZNF567, VTI1A, RP11-153I24.5, RP11-566K19.12, RP11-124D2.7, SLIRP-OT1, AC007906.1, RSPH9, NEUROD1, GPALPP1, RP11-2J18.1, PMCHL1, DIABLO, RPS6P20, MTRNR2L13, RP11-473P24.2, GPR85, ZSCAN22, RP11-503N18.5, RP11-382D8.5, RP11-365F18.3, MS4A10,
MTND2P12, CFAP97D1, RP11-339B9.1, RNASEK-C17orf49, SLC28A2, OR7E94P, TMC7, YAF2, ZNF738, TMEM78, TRIM68, RPS20P22, HMGB1P39, PCDHA9, MRPS17P1, RHBG, ARL17B, HAP1, ZNF674, KCNA7, RAD54L2, MOGAT3, CTC-539A10.7, TSSC2, PPP5D1P,
MKRN9P, RP11-310N16.1, RPL10P3, GFOD2, MTFMT, SLC24A2, CCDC122, KIF3A, CFAP107, ERN2, LDHBP1, MEIOC, RP13-93L13.2, DIRAS2, ARB2A, RP11-449H3.3, CRPPA, CMC2, UQCRHL, RP11-229P13.2, AL354828.1, CTC-543D15.1, RP11-7F17.1, C1orf167, FBXO36,
IMPG2, AC012454.4, AFG2A, TMEM11, RP11-208P4.1, ZNF876P, COQ7, C19orf25, FAM221A, SAG, CYP4F8, GSTT4, RP11-270M14.1, FAM133DP, RP11-648O15.1, RP11-294O2.1, MRPL48, ZMYM1, GPR82, RP11-77H9.1, ELP4, ACTBP2, TMSB4XP4, PCDHB1, BNIP3P28,
SLCO1A2, CCDC144CP, KAT7, RP5-859M6.1, AC010886.2, SMAP1, BEND2, RP11-345J4.5, ACTG1P9, SIX3, RBM22P2, MARCKSL1P2, BRD7P4, HRH4, FOXL2NB, DEGS2, TMEM223, RP1-34L19.1, POU5F1B, SERF1A, PCDHGA10, BSND, SBNO1, RP11-290O12.1, B3GNT6,
INGX, OPHN1, ZNF121, AC073065.3, RP11-209M4.1, RP11-468E2.4, RP11-16E23.4, HNRNPA1P54, RP11-586D19.1, ZNF624, IAPP, LRRC28, ZNF684, RP11-290L7.5, CTD-2301A4.3, NOS1, TMEM169, RIPPLY3, EFCAB3, AC110926.4, RP11-804M7.1, LRRC57, AC074019.2, RP11-691N7.6, C17orf75,
SLC3A1, EAF2, RP11-346I3.2, CRX, ORC4, RP11-231P20.2, TRIM59, NSUN3, BNIP3P37, MTND4P30, DNAJB5P1, GSDMA, MOG, KIF6, CYP20A1, RP4-814D15.2, RP11-362F19.2, YWHAQP5, TRIM72, SLC60A2, RP11-486A14.1, SRFBP1, ZNF584, GPATCH2, CNOT4,
RP11-123C21.2, GS1-124K5.12, RP3-499B10.3, FNIP1, DNAH7, MFAP1, IZUMO2, RP11-454F8.2, CDHR4, SLC19A4P, ACTR3C, CENPC, PRSS40A, ANKRD44, PRR27, CCDC74BP1, MGC2752, AL353898.1, AC005176.2, RP11-307A17.2, FBXO48, PSMD10P2, KRTAP9-6, SPATA31C1, PRR19,
CA6, PSTK, DDTL, CTD-2179L22.1, ZNF16, INIP, ZNF554, CACNG8, TMPRSS11BNL, ETF1P2, AP000568.2, NICN1, RP11-805L22.2, ZNF543, XKR6, CTD-2542C24.2, AGBL4, ZNF221, DDX50P1, RP11-383G6.4, GPR157, RPL21P135, ASB18, FAABTP, ARHGAP42P4,
PIGHP1, PRR23C, AL928654.7, ZNF2, HSD17B1, AIPL1, CTD-2006C1.13, ARSK, GMEB1, ATP1B4, PIGM, ARIH2OS, CLNK, ZNG1B, SPACA9, RP11-49K24.6, RP11-44M6.3, FFAR2, OR13I1P, SPDYE8, BOLA2, GDPD1, NXNL2, RPL21P5, PDE6A,
LRRD1, HEPACAM, NIFKP4, AC096775.2, METTL22, XXBAC-BCX105G6.12, GPR12, CIBAR1P2, RP11-111M22.2, LIN28A, HNRNPA1P40, RP11-28P17.3, TERB1, ING3, HYPK, ZSWIM7, ZNF445, RP11-820K3.2, TTC19, VPS33A, PSG5, AC017079.4, C2orf80, DISP2, LRAT

Transcription factor: ZBTB3 (zinc finger and BTB domain containing 3)
